# gga-miR-203a

Organism: Gallus gallus
Source: miRDB v6.0
Method: targets predicted by MirTarget, scored from 50 to 100; a score above 80 is most likely real

Predicted targets, score 80 to 90 (132):
CCNC, MICU3, GABRA1, CCDC149, TGFB2, PDZD8, ANO3, CLTCL1, SLC45A4, FBXO9, PKNOX1, ICK, ESR1, SP4, CNTFR, ATP13A3, HIF1A, TMEM161B, MAFK, SLC38A2, ATG14, OSMR, NCL, ZC3H12B, SMAD5,
NFIL3, MBNL1, ART4, MIOS, NUFIP2, AQP11, AP1S2, ADAM23, DIP2A, PRKCI, DGKH, FYN, SAMD8, GPR85, TFPI2, CHIC2, EDN3, ZBTB2, ULK2, GMPS, TNFAIP8, FAM117B, ARL2BP, MBNL3, TAAR1,
MARCHF1, NUDT2, CD3E, PHF12, MLC1, SPATA13, ATM, MAP3K13, CHRNA7, GRK7, ZCCHC24, LOC121106448, HOMER1, OFCC1, HERC2, NDST3, MTDH, ATP5G3, GAS2, ALCAM, GLOD4, PTGES3, OAT, LARGE1, ADSS1,
KAT6A, PRICKLE2, TAB3, ONECUT2, ZMYM3, CHPT1, GNE, GFRAL, ADAMTS6, ROCK2, CPSF6, ACVR2A, DLG5, ARHGEF3, FSD1L, ASAP2, RAPGEF1, TFDP2, XKR6, COL4A1, TRPV6, SLC5A1, RBM15, KCNS2, RFKL,
CYP2R1, C5orf24, NOLC1, RAB43, PRPF38B, LOC770277, REL, STK17A, PPP1R12A, CREG2, RXFP1, UBR1, BHLHE23, SCARF1, DKK2, KRT40, LSM14A, TMTC4, CCDC85A, SLC7A10, COG1, NR4A3, REST, SMYD3, EPN2,
MAU2, CMPK2, TRPS1, KPNA1, LNPEP, SEMA5A, TPR

Predicted targets, score 90 to 100 (61):
ACSL4, ACSS1A, AFF4, AGAP1, ANAPC10, ARFGEF3, ARFIP1, ARHGAP42, ARRDC4, BEND4, BNC1, BTAF1, BTD, CAB39, CREBRF, DLX5, EIF4E, ELL2, EPGN, FAM110B, GLCCI1, GUCY1A2, KCNQ3, KLHL15, LRATD1,
MNT, MSMB, MTAP, NAALADL2, NECAP1, PARP11, PLCL1, PLPP3, PPTC7, PTPN1, PTPN3, RERG, RGS7BP, SIX5, SLC16A12, SLC1A2, SLC4A4, SLCO5A1, SMG1, SMURF2, SNAI2, SPOCK3, ST8SIA5, STX11, SYNGAP1,
TAFA2, TARDBP, TRH, UPF2, VCF1, VPS36, WDFY3, XKR4, ZFHX4, ZNF804B, ZPBP1

Transcript models since retired from RefSeq, score 80 or more (111):
XM_015283042 XM_015284501 XM_015295865 XM_015298628 XM_015284505 XM_015285295 XM_015292386 XM_004938143 XM_015290596 XM_015284216 XM_015279361 XM_015284499 XM_015282683 XM_015286178 XM_015286177 XM_015278610 XM_015284730 XM_015280559 XM_015277711 XM_004943327 XM_015277294 XM_015280420 XM_015279125 XM_003642995 XM_015279396
XM_015276409 XM_015278612 XM_015282680 XM_015280560 XM_015279750 XM_414903 XM_015276405 XM_015280450 XM_015294188 XM_004949031 XM_015279749 XM_004938814 XM_015284502 XM_420680 XM_015279747 XM_015281400 XM_015284496 XM_015281244 XM_015278614 XM_015284690 XM_015275987 XM_015284495 XM_015276360 XM_015276406 XM_015284497
XM_015285474 XM_015273600 XM_015288288 XM_015274672 XM_015285293 XM_015279343 XM_015294063 XM_015289227 XM_015286434 XM_015280558 XM_015279746 XM_015277863 XM_015279350 XM_015283288 XM_015284498 XM_015282686 XM_015291594 XM_015282682 XM_004941395 XM_015279424 XM_004938815 XM_015285296 XM_015276328 XM_015276407 XM_015300937
XM_015296038 XM_004939343 XM_015284500 XM_015282684 XM_004939868 XM_015279751 XM_015279752 XM_015302242 XM_015276330 XM_015279745 XM_015291057 XM_015301808 XM_015275443 XM_015279742 XM_015279744 XM_015285083 XM_015277246 XM_015300914 XM_015296332 XM_015278653 XM_015286176 XM_015286433 XM_015285297 XM_015293918 XM_015293637
XM_004949410 XM_004935577 XM_015276408 XM_015297600 XM_015276578 XM_015276326 XM_015292067 XM_015280562 XM_015279748 XM_015293042 XM_015280557
